Organism: Homo sapiens
Source: miEAA, GO Annotations indirect mature

microRNAs (22):
hsa-miR-31-5p, hsa-miR-329-3p, hsa-miR-362-3p, hsa-miR-3941, hsa-miR-4300, hsa-miR-4768-5p, hsa-miR-485-3p, hsa-miR-505-5p, hsa-miR-539-3p, hsa-miR-5591-5p, hsa-miR-603, hsa-miR-6090, hsa-miR-6726-5p, hsa-miR-6809-3p, hsa-miR-6817-3p, hsa-miR-6827-5p, hsa-miR-6833-3p, hsa-miR-6871-5p, hsa-miR-6873-3p, hsa-miR-7110-3p, hsa-miR-8485, hsa-miR-920

microRNA set: interleukin-5 receptor activity (GO:0004914)
